Disease: Polydactyly
Species: Homo sapiens
Database: Comparative Toxicogenomics Database
Identifier: MESH:D017689

Marker or mechanism genes (8):
- ALX4 (ALX homeobox 4): PMID 9847249
- PTEN (phosphatase and tensin homolog): PMID 17427195
- IFT80 (intraflagellar transport 80): PMID 17468754
- KIF3A (kinesin family member 3A): PMID 17698054
- MIPOL1 (mirror-image polydactyly 1): PMID 11954550
- IFT88 (intraflagellar transport 88): PMID 12701101
- KIAA0586 (KIAA0586): PMID 15554946
- GLI3 (GLI family zinc finger 3): PMID 17688467
